# Lung_Rohrbeck08_35genes_SquamousCell

Organism: Homo sapiens
Source: GeneSigDB
Tissue: Lung
Study organism: Human
Platform: affy_HG-Focus
Source paper: PMID 18992152, table31

Table 3: Selection of significantly differentially expressed genes in squamous cell carcinomas focusing on proliferation  cell structure and oncogenesis. SCC = squamous cell carcinomas  NT = normal lung tissue

Genes (31):
- BUB1B (BUB1 mitotic checkpoint serine/threonine kinase B)
- CCNA1 (cyclin A1)
- CCNA2 (cyclin A2)
- CCNB2 (cyclin B2)
- CDK4 (cyclin dependent kinase 4)
- CENPA (centromere protein A)
- COL11A1 (collagen type XI alpha 1 chain)
- COL1A1 (collagen type I alpha 1 chain)
- COL1A2 (collagen type I alpha 2 chain)
- COL5A2 (collagen type V alpha 2 chain)
- COL6A3 (collagen type VI alpha 3 chain)
- FSCN1 (fascin actin-bundling protein 1)
- KIT (KIT proto-oncogene, receptor tyrosine kinase)
- MAD2L1 (mitotic arrest deficient 2 like 1)
- MAF (MAF bZIP transcription factor)
- MSH6 (mutS homolog 6)
- MYC (MYC proto-oncogene, bHLH transcription factor)
- NMB (neuromedin B)
- PCNA (proliferating cell nuclear antigen)
- PLS3 (plastin 3)
- PRC1 (protein regulator of cytokinesis 1)
- PTTG1 (PTTG1 regulator of sister chromatid separation, securin)
- RABL2A (RAB, member of RAS oncogene family like 2A)
- RABL2B (RAB, member of RAS oncogene family like 2B)
- RACGAP1 (Rac GTPase activating protein 1)
- RALA (RAS like proto-oncogene A)
- RAN (RAN, member RAS oncogene family)
- RANBP1 (RAN binding protein 1)
- RAP2B (RAP2B, member of RAS oncogene family)
- RFC4 (replication factor C subunit 4)
- RFC5 (replication factor C subunit 5)
